# uveal coloboma-cleft lip and palate-intellectual disability

Organism: Caenorhabditis elegans
Source: Alliance of Genome Resources disease annotations
Evidence codes: IEA electronic annotation

A syndrome characterized by uveal coloboma and variable degrees of orofacial clefting, intellectual disability, and hearing impairment that has material basis in heterozygous mutation in YAP1 on 11q22.1.

Associated genes (1):
- yap-1 (Yes-associated protein homolog 1): implicated via orthology, IEA based on YAP1 (Hsa)

Identifier: DOID:0111249
Synonyms: COB1; coloboma, cleft lip/palate and mental retardation syndrome; coloboma-microphthalmos syndrome; coloboma-microphthalmos syndrome associated with sensorineural hearing loss, hematuria, and cleft lip/palate; ocular coloboma with or without hearing impairment, cleft lip/palate, and/or impaired intellectual development; ocular coloboma with or without hearing impairment, cleft lip/palate, and/or mental retardation
Parent terms: is a autosomal dominant disease; is a sensorineural hearing loss; is a intellectual disability; is a coloboma; is a syndrome; is a cleft palate; is a Hearing Loss; is a cleft lip
